syndromic X-linked intellectual disability Hedera type
Mus musculus, Alliance of Genome Resources disease annotations

A syndromic X-linked intellectual disability characterized by mild to moderate mental retardation and epilepsy that has material basis in mutation in the ATP6AP2 gene on chromosome Xp11.

Identifier: DOID:0060806
Synonyms: MRXE; MRXSH; syndromic X-linked intellectual developmental disorder, Hedera type; syndromic X-linked mental retardation, Hedera type; X-linked mental retardation with epilepsy
Parent terms: is a syndromic X-linked intellectual disability; is a epilepsy
Evidence codes: IEA electronic annotation

Associated genes (2):
- Arx (aristaless related homeobox): implicated via orthology, IEA based on ARX (Hsa)
- Atp6ap2 (ATPase, H+ transporting, lysosomal accessory protein 2): implicated via orthology, IEA based on ATP6AP2 (Hsa)
